Organism: Homo sapiens
Source: miEAA, miRTarBase mature

microRNAs (66):
hsa-miR-10a-5p, hsa-miR-10b-5p, hsa-miR-1226-3p, hsa-miR-1238-5p, hsa-miR-129-5p, hsa-miR-150-5p, hsa-miR-15a-5p, hsa-miR-15b-5p, hsa-miR-16-5p, hsa-miR-1908-5p, hsa-miR-195-5p, hsa-miR-199a-5p, hsa-miR-199b-5p, hsa-miR-2116-3p, hsa-miR-25-5p, hsa-miR-2682-3p, hsa-miR-29b-1-5p, hsa-miR-3065-3p, hsa-miR-3152-5p, hsa-miR-3180, hsa-miR-3180-3p, hsa-miR-3184-5p, hsa-miR-3196, hsa-miR-335-5p, hsa-miR-3620-3p,
hsa-miR-3648, hsa-miR-3659, hsa-miR-3960, hsa-miR-423-5p, hsa-miR-424-5p, hsa-miR-4271, hsa-miR-4282, hsa-miR-4530, hsa-miR-4658, hsa-miR-4706, hsa-miR-4707-5p, hsa-miR-4713-5p, hsa-miR-4725-3p, hsa-miR-4749-5p, hsa-miR-4758-5p, hsa-miR-497-5p, hsa-miR-532-3p, hsa-miR-548as-3p, hsa-miR-5587-3p, hsa-miR-561-3p, hsa-miR-574-5p, hsa-miR-634, hsa-miR-656-5p, hsa-miR-658, hsa-miR-663a,
hsa-miR-6763-3p, hsa-miR-6771-3p, hsa-miR-6780b-5p, hsa-miR-6781-3p, hsa-miR-6787-5p, hsa-miR-6789-3p, hsa-miR-6790-5p, hsa-miR-6816-5p, hsa-miR-6818-5p, hsa-miR-6836-3p, hsa-miR-6838-5p, hsa-miR-6867-5p, hsa-miR-6871-3p, hsa-miR-8055, hsa-miR-8072, hsa-miR-8081

microRNA set: C3orf36
